Organism: Bos taurus
Source: Gene Ontology annotations
Aspect: molecular function
Evidence codes: IBA biological aspect of ancestor; IEA electronic annotation; ISS sequence or structural similarity

Genes annotated directly (6):
- CHD6 (chromodomain helicase DNA binding protein 6): enables, IBA
- SRCAP (Snf2 related CREBBP activator protein): contributes to, IEA | enables, IEA
- SMARCAD1 (SWI/SNF-related, matrix-associated actin-dependent regulator of chromatin, subfamily a, containing DEAD/H box 1): enables, ISS
- CHD7 (chromodomain helicase DNA binding protein 7): enables, IBA
- CHD1L (chromodomain helicase DNA binding protein 1 like): enables, ISS
- RAD54L2 (RAD54 like 2): enables, IBA

Genes annotated directly: enables, IEA (13):
ARID1A CECR2 HELLS HLTF INO80 MORC2 SMARCA4 SMARCA5 SMARCB1 SMARCC1 SMARCD1 SMARCD2 SMARCD3

Genes annotated directly: enables, IBA; IEA (4):
ERCC6, CHD4, CHD8, CHD3

Further genes annotated to more specific terms (2):
- DAXX (death domain associated protein)
- RSF1 (remodeling and spacing factor 1)

GO term: ATP-dependent chromatin remodeler activity
An activity, driven by ATP hydrolysis, that modulates the contacts between histones and DNA, resulting in a change in chromosome architecture within the nucleosomal array, leading to chromatin remodeling.
Identifier: GO:0140658
Synonyms: ATP hydrolysis-dependent chromatin remodeler activity; ATP-dependent chromatin remodeller activity; ATPase-dependent chromatin remodeler activity
Parent terms: is a ATP-dependent activity, acting on DNA
Child terms with annotated genes: ATP-dependent histone chaperone activity (1); histone octamer slider activity (4)
